SPARCL1 (Homo sapiens): relations recorded in curated interaction databases

SPARCL1 interacts with BTG3 (IntAct) [PMID 35914814]; CBFB (IntAct) [PMID 20195357]; CLU (IntAct) [PMID 31413325]; CRYBG1 (BioGRID) [PMID 33961781]; DISC1 (IntAct/BioGRID) [PMID 17043677, 31413325]; DSCR9 (IntAct) [PMID 35914814]; DSG4 (BioGRID) [PMID 33961781]; DUSP14 (BioGRID) [PMID 33961781]; EGFR (IntAct/BioGRID) [PMID 20029029, 31980649]; FAM20C (IntAct) [PMID 22582013]; FNDC8 (BioGRID) [PMID 33961781]; HUNK (IntAct) [PMID 35914814]; LCOR (IntAct) [PMID 35914814]; MYCBP2 (IntAct/BioGRID) [PMID 21653829]; MYOC (IntAct) [PMID 20926826]; PADI3 (BioGRID) [PMID 33961781]; PDGFRL (IntAct/BioGRID) [PMID 24412244]; PRNP (HPRD) [PMID 15146195]; RCAN1 (IntAct) [PMID 35914814]; SKIL (BIND/IntAct/BioGRID/HPRD) [PMID 15231748]; SPG11 (IntAct); TNF (IntAct) [PMID 20195357]; TTC3 (IntAct) [PMID 35914814]; VSIG8 (BioGRID) [PMID 33961781].